Therapeutic Target Database, clinical trial target

Drugs by highest clinical status
Phase 2: Panobacumab (modulator)


Target: Pseudomonas Lipopolysaccharide (Pseudo LPS)
